Gene list: GOBP_REGULATION_OF_DNA_CATABOLIC_PROCESS
Species: Mus musculus
Database: MSigDB 2026.2.Mm, GO biological process
Description: regulation of DNA catabolic process
Exact source: GO:1903624

Members (15):
Cidea, Rgn, Il6, Casp3, Nmnat1, Atm, Dffb, Dffa, Aifm1, Hsf1, Endog, Gata5, Bax, Apaf1, Igfbp3
